GO term: mesodermal cell fate specification
Species: Homo sapiens
Database: Gene Ontology annotations
Description: The cell fate determination process in which a cell becomes capable of differentiating autonomously into a mesoderm cell in an environment that is neutral with respect to the developmental pathway; upon specification, the cell fate can be reversed.
Identifier: GO:0007501
Synonyms: mesoderm cell fate specification
Parent terms: is a cell fate specification; part of mesodermal cell fate commitment
Aspect: biological process
Evidence codes: IEA electronic annotation; ISS sequence or structural similarity; TAS traceable author statement

Genes annotated directly (4):
- SIX2 (SIX homeobox 2): involved in, ISS; IEA
- EYA2 (EYA transcriptional coactivator and phosphatase 2): involved in, TAS PMID:9020840
- HOXA11 (homeobox A11): involved in, ISS; IEA
- PAX2 (paired box 2): involved in, ISS
